GO term: regulation of smooth muscle contraction
Species: Rattus norvegicus
Database: Gene Ontology annotations
Description: Any process that modulates the frequency, rate or extent of smooth muscle contraction.
Identifier: GO:0006940
Parent terms: is a regulation of muscle contraction
Regulates: regulates smooth muscle contraction
Child terms with annotated genes: regulation of vascular associated smooth muscle contraction (17); regulation of hindgut contraction (3); negative regulation of smooth muscle contraction (30); positive regulation of smooth muscle contraction (39); regulation of uterine smooth muscle contraction (12); regulation of gastro-intestinal system smooth muscle contraction (9)
Aspect: biological process
Evidence codes: IBA biological aspect of ancestor; IDA direct assay; IEA electronic annotation; IMP mutant phenotype; ISO sequence orthology

Genes annotated directly (5):
- Chrm2 (cholinergic receptor, muscarinic 2): involved in, IDA PMID:12185001; IBA
- Chrm3 (cholinergic receptor, muscarinic 3): involved in, IBA
- Flt1 (Fms related receptor tyrosine kinase 1): involved in, IDA PMID:12062723
- Shc1 (SHC adaptor protein 1): involved in, IMP PMID:27270176
- Tnni3 (troponin I3, cardiac type): involved in, IMP PMID:16236710

Genes annotated directly: involved in, IEA (5):
Adra2b, Adra2c, Adra2a, Adrb2, Nmu

Genes annotated directly: acts upstream of or within, ISO (5):
Chrna3, Atp1a2, Cav1, P2rx1, Chrnb4

Further genes annotated to more specific terms (67):
C3, Sphk1, Ins2, Calcrl, Mir21, Ghrl, Calhm5, Zdhhc21, Npnt, Srf, Ptger3, Ghsr, Tbxa2r, Mylk, Map2k1, Edn1, Oxgr1, Lck, Ptger4, Spx, Trpc1, Bdkrb1, Tacr1, Edn3, Ptgs2,
Arhgap42, Atp2b1, Kit, Cttn, Gper1, Prok2, Npy2r, Pawr, Adrb3, Oxtr, Adrb1, Stub1, Adora2b, Htr7, Mir153, Rgs2, Rhoa, Ptafr, Itga2, Oxt, Tacr2, Prkg1, Gucy1a1, Trpv4, Ptgs1,
Kcnma1, Dock4, Setd3, Edn2, Calca, Abat, Dock5, AABR07006724.1, F2r, Myocd, Pgr, Irag1, Ada, Ptger2, Adra1a, Tacr3, Sod1
